# Highly expressed in Endothelial cell retinal microvascular

Organism: Homo sapiens
Source: miEAA, Cellular miRNAome Highly expressed mature

microRNAs (8):
- hsa-miR-100-5p
- hsa-miR-126-3p
- hsa-miR-126-5p
- hsa-miR-181a-5p
- hsa-miR-19b-3p
- hsa-miR-21-5p
- hsa-miR-27a-3p
- hsa-miR-30a-5p
